# regulation of smooth muscle cell apoptotic process

Organism: Homo sapiens
Source: Harmonizome dataset GO Biological Process Annotations
Set type: biological process
Association: gene-biological process associations from curated gene annotations
Measurement: association by literature curation

Any process that modulates the frequency, rate, or extent of smooth muscle cell apoptotic process. (Gene Ontology, GO_0034391)

Genes (12):
APOH, ARRB2, CDKN2A, COA8, EDN1, IFNG, IGF1, IL12A, IL12B, LRP6, PDE1A, SIRT1

Link: http://amigo.geneontology.org/amigo/term/GO:0034391
